Organism: Homo sapiens
Source: Harmonizome dataset HMDB Metabolites of Enzymes
Set type: metabolite
Association: protein-metabolite associations by manual literature curation
Measurement: association by literature curation

Genes (34):
PNLIPRP1, CD36, LIPG, LIPF, APOA1, PNLIP, MOGAT2, PNPLA4, LIPC, APOE, PNLIPRP2, APOB, CPT1B, P4HB, CEL, DGAT2, PLB1, DGAT1, MOGAT1, CETP, CES1, MOGAT3, LIPA, PNPLA3, SLC27A1,
APOA5, LIPE, LPL, MTTP, APOA4, CPT2, APOC3, CPT1A, MGLL

Set: TG(18:1(9Z)/20:5(5Z,8Z,11Z,14Z,17Z)/20:3(5Z,8Z,11Z))
Link: http://www.hmdb.ca/metabolites/HMDB50223
